# FBXL19 (F-box and leucine rich repeat protein 19)

Organism: Homo sapiens
Source: ChEA3 tissue library, skin
Content: genes co-expressed with the factor in samples of this tissue

Co-expressed genes (300):
STRN4, DCAF15, NEURL4, KHSRP, PSMD3, U2AF2, SENP3, TRIM28, MTA1, DAZAP1, ATXN7L3, PTBP1, DDX54, LLGL1, PRRC2A, NACC1, BAG6, VARS1, SF3A2, MTA2, PES1, UPF1, REXO1, CCAR2, BAHD1,
SCRIB, CARM1, NELFB, SCAF1, INTS1, SMARCD1, THOP1, FZR1, RABL6, USP5, FKBP8, PPP6R1, TTLL12, TCF3, STARD3, HIRA, CDC34, SGTA, ZNF653, ERF, EEF2, DGKZ, SBF1, CSNK1G2, PRKCSH,
DHX37, SYMPK, SMG5, STK11, RBM38, KLHL25, SMARCB1, TELO2, POLD1, PHRF1, SMARCA4, ZNF205, TAF6L, PELP1, RNF40, RANGAP1, GLYR1, ZBTB12, WDR5, RP11-80H5.5, CHERP, ZNF787, SNRNP70, POLRMT, PRPF19,
RAB35, AXIN1, UBA1, SPINDOC, LONP1, TRAF7, KDM5C, LEMD2, CLUH, SCAP, TAOK2, PIAS4, TMEM259, MAZ, HNRNPL, BSG, PRMT1, LSM14B, ATAD3A, NDOR1, DVL1, ZMYND19, SF3A1, KLC2, INO80E,
HDGF, PLCB3, CALM3, PBX2, CAPN15, EIF3B, CDK16, TRABD, RHOT2, ANAPC2, HSF1, AKAP8L, ATP13A2, CLPTM1L, WDR6, DGCR2, DHX30, NCLN, ATXN2L, EIF5A, EIF4G1, DHX34, KLHDC3, CDC37, USP19,
GTF3C1, CNOT3, PFKL, GTPBP1, EPHB4, TOMM40, E2F4, PPP5C, SIN3B, MED24, RAVER1, PPP4C, SREBF2, ARF3, CTDP1, PPM1G, TBL3, SRRT, HNRNPAB, LMNB2, CTB-50L17.10, SART1, MOGS, NOP9, ACIN1,
RALY, DDX23, MBD3, TAB1, PPAN, NOC2L, YKT6, NYAP1, CACTIN, MYBBP1A, SUPT5H, GSK3A, CAD, UBE2M, CHTF8, RCC2, GPRIN1, ZDHHC18, DNAJC5, SLC75A1, CEP131, PPP2R1A, ZNF282, CD2BP2, BTBD2,
SLC45A3, ILF3, ELAC2, NECTIN2, PARD6A, VCP, UBE2J2, APH1A, FAM171A2, ZNF316, AP1B1, MED25, KLF16, GANAB, C2CD4C, HCFC1, ZNF777, PAQR4, TRAP1, GCN1, TMEM198, TMEM250, GTF2H4, PNPLA6, SSRP1,
DHRS13, MID1IP1, GRK6, SLC39A1, SND1, ZNF598, ZC3H3, PEX5, GIPC1, UBTF, IRF2BP1, XAB2, HGS, ZNF865, SZRD1, RBM42, PLCG1, GNL1, CIC, ZNF646, MAP7D1, MCM2, SEPTIN9, PTPA, CASKIN2,
DNAJC11, TMUB1, ABHD8, DOHH, LRWD1, MAF1, VARS2, PYGO2, SNRPA, CTC-281F24.5, AAMP, OGFR, FOXK2, SAFB, MRPS34, B4GALNT4, MAP2K2, LIG1, LRP5, PPP1R26, DAPK3, BCR, ARHGDIA, TMEM102, PCNX3,
ARVCF, TSSK6, ZC3H18, AP3D1, QSOX2, DAG1, GMEB2, CHMP1A, TUFM, BRSK1, BOP1, LPCAT1, PPP1R9B, SF3B2, TKT, RANBP3, CBARP, H1-10, RNF126, ANKRD13B, RBM15B, CCDC106, DBN1, EDC4, RBM10,
NMT1, AP2A1, SNRPB, TRMT1, TCOF1, CPSF1, WDR18, DDB1, CLPTM1, GPS1, ZNF512B, RAC3, YBX1, LRFN4, ARHGAP39, SF1, ALYREF, SLC4A2, ZC3H7B, LRRC45, TBC1D9B, ZBTB45, MAEA, EWSR1, ARMC6
